Organism: Homo sapiens
Source: Enrichr library DisGeNET
Set type: genes associated with a disease
Resource: https://www.disgenet.org

Genes (1311):
SP140, ICAM1, TMED7-TICAM2, SLC25A21, BBC3, CCL3, NLRP2, RPTOR, CXCL12, CDK5, DAP, MIR15A, IL27, MAPK8, BNIP3, NBEA, EXT1, IL2RB, PHB2, RPIA, MTR, MECP2, EZH2, ADCYAP1, CREBBP,
SLC2A8, CRISP2, PIK3R2, SPARC, TNFSF14, PIK3CG, ETFA, USP14, IL22, SELP, PIM1, TNFRSF13B, PTK2, MIRLET7E, HLA-DRB4, CDCA7L, PLAAT4, HSPA1B, CD34, PON1, FCGR2B, MIR375, ABCC5, BHLHA15, FLT3,
SLCO6A1, MAPKAP1, VEGFA, NES, MIR33B, DLEC1, SH2D1B, MIR16-1, IGH, NRG3, LAMC2, AKT1, TAFAZZIN, SAMSN1, IBSP, SMG1, SPANXA2, MMP13, ADCYAP1R1, CYP2D6, IL6R, SFRP2, KRT20, NRAS, PADI4,
SERPINB2, MIR200A, MIR18A, BTK, MIR22, DDX4, MIR214, MAGED4B, SLC2A11, MAF, MIR223, ANGPT1, PTPRC, NCOA1, CASP9, MIR9-2, MAPK14, CEP20, POLD1, NCR2, ADRA1A, PRAM1, THPO, IGKV3D-15, ACKR3,
IFNG, NCAPH2, CA13, BIRC5, IGHV3OR16-7, MAP3K5, COLEC10, CD40, TICAM2, PDK1, IFI27, MBL2, SEC61G, HPSE2, XAF1, KDM6B, NGF, PTN, ARMC9, SYCE1L, IDH2, MIR192, THBD, TPPP2, POLR1G,
HLA-DPB1, IL3, NFKB1, GOPC, CCDC54, DNASE1, ANP32B, SGK3, MAP2K1, NDP, ERBB2, ING1, RELN, SHC3, MIR17, MIR135B, PARP1, AREG, CBFA2T2, MIR9-1, HGFAC, DIO1, MTDH, CD52, BHLHE23,
KREMEN1, CIITA, LRP5, LRRIQ4, CDK2, SOX11, ST3GAL6, MCAT, CNR2, MYD88, PSMD10, SGSM3, CYTIP, CMA1, LDHA, ZHX2, SULF2, E2F1, RPS6KA3, MPC1, BCL6, PRRT2, HSPA14, SLAMF7, INPP5D,
LTBP3, IRF4, MIR29B2, SKP2, MLVI4, ANKHD1, ABCB4, MCM2, ARFRP1, MIR126, FOS, PAG1, HSPB2, MIR203A, G6PD, DCLRE1C, LOC100506248, BCL2L1, JCHAIN, F9, ROR2, TRIAP1, IL1RN, CDKN1B, CXCR3,
CANX, XBP1, RUNX2, DIS3, BCL2, PPP1R15A, FOLR1, HDAC3, IKBKB, ATM, PREX1, SEMG1, AGFG1, CDKN1A, CXCL10, IGHV3-69-1, SPHK2, PROK1, NDRG1, GDF15, SERPINE1, PECAM1, KLF2, TELO2, MIR155,
FGF2, LCOR, RTL10, HDAC6, NSD3, IL21, JUND, HDAC1, NEK2, KDM3A, CYP3A4, TNFRSF1A, OFD1, MIR20A, FLT4, PIK3CB, CCR5, SIRT1, HSPA1A, XBP1P1, SELL, SAT1, BRCA1, LTA, APOBEC2,
FRA16D, VDAC1, PRIMA1, MEG3, MAPK1, RBM45, SERPINA13P, CCL4, CHEK1, TPP1, ALOX5, BDNF, AKAP4, MIR9-3, PTGS2, LOC105379528, ITGAV, DLK1, ADRA2B, EGF, VCAN, PIM2, IL17C, USP24, HLA-DOB,
TSPAN7, PARP14, CTNNB1, RIGI, ANXA6, IGHV5-78, IL1B, ARHGEF7, TERT, DDIT3, MSC, FGF1, PDPK1, NR1I3, BMP6, KLRK1, FBLIM1, GNE, ENPP2, LRRC31, DKC1, EGLN3, CD86, MAPK9, PHF6,
HDAC9, EP300, ATF6, MIR29A, APRT, AKT2, BMI1, AICDA, PPP1R12C, PAM, MGMT, AURKB, INA, MAPK7, CSF2, CD9, CEBPA, DKK1, TTI1, CFL1, SEMA3A, HOXA@, TNFRSF6B, KDM6A, HMGB1,
CYP1B1, LPP, ITGB1BP1, FCRL5, SMAD2, IL10, NOTCH1, LINC01194, SPA17, EPOR, STAT3, HGF, ENC1, GNLY, BST2, CCNA1, JUNB, MIR124-1, LRP1, GAB2, SLC25A37, ITGA4, PSORS1C1, BMP5, TENT5C,
MBTPS1, MSX1, SETBP1, ELL2, RCBTB2, TRAF3, TSPO, TMSB4X, SLC5A5, FCGR3B, SFRP1, RHOH, JAG1, FCGR2A, KLF10, PSORS1C2, DDX5, LINC00328, BW35, JAK2, HIF1A, CALM3, MEFV, SLC16A3, SPHK1,
DNER, BAX, VCAM1, ZKSCAN3, GSTP1, RETN, NOG, TNFRSF18, H2AX, GAPDH, MYOM2, PSMA6, DHX40, TIMP2, WAC, MIR150, ANXA2, NFKBIA, PRKN, SQSTM1, TACC3, IL17D, HMOX1, NAMPT, CXCL8,
BCR, MINPP1, BRD4, BTG2, PSC, FCGR1A, STOML2, MICB, CRK, HSPA8, MUL1, TNFSF10, SND1, ITGA5, MIR17HG, AMBP, KCNA3, KLHL1, IL6ST, HLA-G, TBC1D9, USP5, CACUL1, DAZAP2, SFN,
BCL2A1, ALDH1A1, EIF2A, TXN, PBK, DNAH11, DYNLL1, CTAG1A, RASD1, BP37, ZMYND11, ATP7A, TLR4, TNF, ADAM17, ZAP70, MAP3K8, PCYT1A, P2RX7, SLC31A2, UCHL1, MAPKAPK2, GFI1, CUX1, LPAR2,
LEP, ASXL1, RITA1, TNFRSF9, FOXP3, TLR1, FERMT3, EGLN1, CUL4A, MIR744, NUP214, PTPRJ, GAS6, FAS, IL2, CCND3, SP1, CD79B, ATRAID, MTRR, TAPBP, PPARG, SOX2, CXADR, PSMD9,
NR0B2, LAPTM5, MIR4254, TP53, LIF, SETD2, HSPA4, BECN1, PTP4A3, MMP2, HCK, CD44, CHUK, MIR197, BMS1P20, COMMD3-BMI1, RELA, APP, LBH, CYP2B6, FN1, CDY1, SART3, PRH2, LRRC34,
PSMB10, TSC2, CD27, MPG, EIF4G1, GRAMD1B, GLB1, PPP1R1A, CBS, DIABLO, MAPK3, VPREB1, ITGAX, TNFRSF11B, IFIH1, PRKAR1A, BTF3P11, MARCKSL1, SCN5A, TUG1, EZH1, JAK1, PPP1R13B, FLT1, MIR130A,
IL17A, KMT2D, HSP90AB1, LGALS3, PTHLH, TP73, ID1, CD22, PRSS55, FUT1, GSTT1, MIR125A, SOX8, CASR, MAGEC2, ALB, SLC22A3, SCARA3, SDC1, LOC390714, IGHE, URI1, ANXA2R, PTEN, GORASP1,
PKM, CCHCR1, HRAS, MLN, CD38, MIB2, MIR34B, MME, BIRC2, CBX7, ATG5, MYNN, SLC16A7, TLR10, ZNF197, ULBP2, SOST, CXCL11, MYBL2, TINF2, MKKS, KIT, ACOXL, PTMAP4, LY9,
WNT3A, GRB2, NT5M, TSLP, ANOS1, GEM, CTAG2, IFNA2, EGR1, SF3B1, RAB40C, CD14, ABCB1, PEBP1, UBE2I, MCL1, B2M, CRNDE, KIR3DL1, TNFRSF10A, PTPRA, BCKDHB, PSMD4, CCNK, KLF6,
HSP90AA1, YBX1, OPN1LW, TNKS, MICA, AGO2, HNRNPA1, MMP9, RPSA, ADM, DNMT3B, DCTN6, DDB1, XIAP, CKS1B, HSPB1, GNA12, MZB1, WWOX, RAN, DNMT3A, PSME2, SCARNA22, SSTR4, ACP5,
HNF1A, HLA-DOA, IFNB1, CYP2C9, CLLS2, RPP14, IL15, MALAT1, POU2AF1, FOSB, ADK, PSMG1, TRBV20OR9-2, CFLAR, NCR3, FOLH1, AHR, SSX4, CTDSP1, THBS2, TXNIP, IL11RA, SSX2, TYRO3, CD40LG,
RANBP2, NAT2, LONP1, TET2, TCHP, PIK3CA, SLC16A4, BCL9, TNFRSF11A, ZMYM2, MRPL28, MDM2, PRAME, NR3C1, FCGR3A, MT-CO1, IFNA1, TXNDC5, IL2RG, TNFRSF10D, ITPRID2, AAAS, CCND1, DIO3, IGHV4-34,
CASP3, IL7, MIR129-2, SYT1, TRPV2, IL32, OAS3, MCM4, HSP90B1, ENG, PPT2, SPG7, PRDM2, CCNB1, PTH, ZDHHC9, IRF1, USE1, F11R, CTAG1B, TRIM63, ODC1, MIR106B, ERN1, STAT5B,
CCR1, EDNRA, UGCG, RNF19A, UCHL5, AURKA, TEAD1, AHSA1, HLA-C, MUM1, IFI6, CTNNBL1, ALPI, CCR6, TERF2IP, MALT1, WNK1, GBA1, A2ML1, TXNDC15, IGFBP4, TBXA2R, SOAT1, SLC2A4, MVP,
GADD45A, HAS1, SNORA73A, APAF1, MIR19B1, IL13, CHRM3, BAK1, SLC12A9, EPO, GDF1, PDIA3P1, MAGEC1, IL11, SLAMF1, IL33R, CSF3, CD47, WLS, MT-CO2, CDC25C, PROM1, MTHFR, GPRC5C, MAP3K7,
EPHA4, MIR30C2, COX5A, IL23R, MUC1, UCA1, UCN, TSC1, EEF1E1, PRDM9, ZNF331, OIP5-AS1, ILF2, TNFRSF10B, NCAM1, WNT5A, DENND4A, FHIT, CHL1, MIR221, MIR410, DLC1, IL23A, HNRNPK, RTEL1,
GLMN, ENDOG, TOP1, LAG3, CEACAM6, BCL10, JAG2, RNA28SN5, EIF2S1, PDC, HFE, SUB1, OSM, TERC, TNFAIP3, ATF3, CCN2, TCL1B, FBXO9, NPM1, BCL2L10, RPA1, NAT1, NEAT1, ACSBG1,
EIF4A2, TRAF2, ATR, IL5, EPHA3, S1PR1, ETV7, LOC102723407, UBASH3B, TRIM13, SPZ1, MYDGF, PLK2, HPSE, SLC40A1, FGFR3, SLC16A1, HCAR3, CDKN3, TSC22D3, MDM4, IL1A, IFNA13, HSPA5, CRBN,
USP1, POT1, NR2F2, IFNAR2, JUN, CCL8, MSH3, MIR451A, ANG, CCNG2, FOXM1, LAMTOR2, STK11, DEPDC1, PPIA, CYP2C19, USP7, DIMT1, TRIP13, RUNX1, ISG20, IL17RB, BCL2L11, ITGAL, S100A9,
PTK2B, MIR425, GCFC2, MPO, RHOBTB2, TOM1, LDLRAP1, CRYBG1, CXCR6, IGKV2-29, PDZK1IP1, YY1, CD99, PTGS1, DCN, SMAD5, ERBB3, CDH2, CIB1, RAP1A, CASP10, PTBP1, EIF4EBP1, HNF4A, BGLAP,
CR2, EIF2S3, CCR2, TMED7, CD200, AGER, BIRC3, PCNA, TRAF6, VHL, XRCC4, SLC7A5, CRP, KRAS, PKD2L1, HNRNPA1P10, POU5F1, RYBP, COL18A1, SSX1, TNFSF13B, ABCC1, MIR1246, FOXP2, IGHG3,
CYP2C8, SYCP1, EIF2S2, IGKV@, SMR3B, RALGAPB, ANXA5, SERPINA5, CDK6, HAMP, SOCS3, CDC25A, GJA1, RASSF1, BAD, RB1, PF4, GPRC5D, USP9X, NFKB2, XPO1, ANGPTL1, MAGEA1, FANCD2, CENPW,
CTLA4, SELPLG, GAB1, ULK4, SLC2A12, LOX, IGF1, NBN, TLR9, ABL1, CD81, VDR, GRAP2, LGALS9, HLA-DRB1, HAS2, SHISA8, ATXN1, SMARCD3, HDAC4, CD74, SLC2A9, FRZB, PTMA, DCC,
PLK1, PDZK1, ROR1, MIR152, IL4, FGF13, AD11, INPPL1, TFPI2, AIMP2, RAPH1, MIR34C, FGF23, GLI1, GRK6, MTTP, APEX1, LIG4, HSPB3, ADRB2, NQO1, IKZF1, MIR25, ZNRD2, EIF4E,
EGFR, SLC26A1, HOXB7, CALCR, BRS3, TERF1, HMMR, BUB1, SELENOW, CCR7, PLG, THBS1, EPAS1, HLA-A, IL21R, RNH1, CD53, ROBO3, TNFSF11, CDH12, TYMS, SDS, MIR141, CD80, MYC,
EPCAM, CD247, NCK1, FASLG, TAB1, YWHAE, MIP, TNFRSF13C, STAT5A, RAD50, HSPD1, TDG, CALM1, PAFAH1B1, COL1A1, ABO, ENO1, MMP8, ARR3, TNFSF8, ALCAM, PAK4, MIR30C1, FGFR1, CDK1,
FGFR4, IFNAR1, CYLD, PRKAB1, NXT1, TIMP1, LOC102724560, SPANXA1, HLA-E, TCL1A, FCAR, RPL5, SIK1, SOD1, RAC1, HIC1, CDKN2A, MET, BMF, MIR19A, IGKV1-5, TPX2, CSNK1A1, RESF1, NUAK1,
NSD2, EPHB2, LAIR1, PRF1, CD274, IGKV3-20, KIR3DS1, BIK, CDR2, RAD23B, PAX5, CD28, LIN28B, FCER2, GFOD3P, RET, IL12RB2, GJA8, LUZP4, MIR21, ASCC2, SLC38A1, PIK3R1, CD79A, WDR19,
CCL20, BTG1, PITX2, CRYZ, XRCC5, BMP2, MED24, MCM5, SPP1, SCPEP1, LAMTOR1, IGK, POU2F2, MAP2K7, AHCY, MIR29B1, CD70, LEPR, SPANXC, EPHX1, SET, LGALS1, DDIT4, DUSP2, COL11A2,
CCND2, ANGPT2, KRT81, PVT1, CREB1, IL2RA, PIGA, PIK3CD, XRCC6, CLEC12A, TNIK, SKI, BRAF, SLC7A4, SOCS1, MUC4, AKR1A1, BSG, POLDIP2, MIR137, ING4, CPT1C, CEACAM1, SFRP5, IKZF3,
MKNK1, PASD1, PCBP4, GCLC, PPP3CA, ICAM3, IDH1, PRKDC, MRC1, SLC2A6, CD226, PPP1R13L, IL6, CD68, MMP7, CXCR5, ACTB, TXNRD1, PMEL, SLC22A2, SRGN, CXCR4, CCNA2, IGHA1, MAFB,
MIR324, CDR3, PTPN11, KLRC1, ARHGAP24, TNPO1, SGK1, CDK9, SF3B6, CTSK, RABGEF1, ERVK-11, IGHM, SHH, FCGR2C, STMN1, CXADRP1, BCL3, IQGAP1, RAG2, PVR, RARA, ESR1, MLH1, ARMH4,
ABCC2, GRN, MTOR, HDAC2, ABCG2, RECQL, CAMKMT, CDKN2B, CDKN2C, SOD2, IGFBP7, CRTC1, GSTK1, H3P12, CDH1, TGFB1, TNFRSF1B, DTNB, NPC1, MARCKS, GSTM1, STAT1, IAPP, LOC101060399, KRIT1,
CRTC2, RAD51, MIR193B, MIR34A, MIR4449, BTRC, COX8A, KDR, MIR23B, ITGB3, CDK4, BAG6, CD19, CCN1, DPP4, DHFR, SIK1B, MAGED4, CCDC6, DNMT1, MAGT1, CBLL2, ERVK-19, NEDD8, RFWD3,
ATF4, PTCH1, MOK, ELF4, PTTG1, LRPPRC, TAM, MS4A1, B3GAT1, ITGB1, SCT, MIR485, CALM2, TERF2, MIB1, KITLG, TNFSF13, ACTR1A, TBPL1, DTX3L, HPGDS, TFRC, TNFRSF17, RAF1, IGF1R,
CCNE1, CD1D, IL16, MCTS1, PRDM1, DAPK2, CLSTN1, CASP8, GDE1, CD83, POTEF, LTBR, MMP1, TAS2R38, ID2, CRTAP, ITGB2, ATN1, PPT2-EGFL8, CCL2, ABCB5, SSX2B, EEF1A2, SLC3A2, NCOR2,
KCNRG, AXIN2, IGL, HPRT1, CAV1, MIR210, ROS1, NOTCH3, MYEOV, CD82, MAFK, KLF4, MIR155HG, SST, CDC37, FSCN1, MRE11, IGKV1D-8, CPOX, CALCA, RRM1, KLRC4-KLRK1, CCL5, ITGB7, NCR1,
TLR2, KMT2A, PSMB1, GPR42, SEMA6A, MIR28, CDK2AP2, DUSP8, PMAIP1, PTPN6, KL

Gene set: Multiple Myeloma
